Gene set: Human papillomavirus type 147 transforming protein (gene: E7)
Species: Homo sapiens
Database: Enrichr library Virus-Host PPI P-HIPSTer 2020
Set type: human proteins that interact, or are predicted to interact, with a virus or viral protein
Resource: http://phipster.org/

Genes (28):
- EGFR (epidermal growth factor receptor)
- VARS1 (valyl-tRNA synthetase 1)
- SRC (SRC proto-oncogene, non-receptor tyrosine kinase)
- UBD (ubiquitin like modifier D)
- VCAM1 (vascular cell adhesion molecule 1)
- SUMO1 (small ubiquitin like modifier 1)
- MSN (moesin)
- TARS1 (threonyl-tRNA synthetase 1)
- ITGA4 (integrin subunit alpha 4)
- CASP7 (caspase 7)
- HDLBP (high density lipoprotein binding protein)
- EZR (ezrin)
- BRCA1 (BRCA1 DNA repair associated)
- SQSTM1 (sequestosome 1)
- HNRNPK (heterogeneous nuclear ribonucleoprotein K)
- RAD23B (RAD23 nucleotide excision repair protein B)
- HSPA5 (heat shock protein family A (Hsp70) member 5)
- DPPA5 (developmental pluripotency associated 5)
- SMAD3 (SMAD family member 3)
- PCBP1 (poly(rC) binding protein 1)
- IGF2BP1 (insulin like growth factor 2 mRNA binding protein 1)
- FN1 (fibronectin 1)
- PCBP2 (poly(rC) binding protein 2)
- GRB2 (growth factor receptor bound protein 2)
- ESR1 (estrogen receptor 1)
- SUMO2 (small ubiquitin like modifier 2)
- CSNK2A1 (casein kinase 2 alpha 1)
- ELAVL1 (ELAV like RNA binding protein 1)
